single-stranded DNA endodeoxyribonuclease activity
Homo sapiens, Harmonizome dataset GO Molecular Function Annotations 2023

Catalysis of the hydrolysis of ester linkages within a single-stranded deoxyribonucleic acid molecule by creating internal breaks. (Gene Ontology, GO_0000014)

Link: http://amigo.geneontology.org/amigo/term/GO:0000014
Set type: molecular function
Association: gene-molecular function associations from curated gene annotations
Measurement: association by literature curation

Genes (9):
- DCLRE1C (DNA cross-link repair 1C)
- ENDOG (endonuclease G)
- ERCC1 (ERCC excision repair 1, endonuclease non-catalytic subunit)
- ERCC4 (ERCC excision repair 4, endonuclease catalytic subunit)
- EXOG (exo/endonuclease G)
- MRE11 (MRE11 double strand break repair nuclease)
- RAD50 (RAD50 double strand break repair protein)
- RBBP8 (RB binding protein 8, endonuclease)
- SETMAR (SET and mariner transposase domain methyltransferase)
